hemangiopericytoma
Homo sapiens, Rat Genome Database disease ontology annotations

A hemangiopericytic tumor that is a soft tissue sarcoma and originates in the pericytes in the walls of capillaries.

Identifier: DOID:264
Synonyms: haemangiopericytic meningioma; hemangiopericytomas
Parent terms: is a connective tissue cancer; is a hemangiopericytic tumor
Evidence codes: IEP expression pattern

Genes annotated directly (9):
- HEY1 (hes related family bHLH transcription factor with YRPW motif 1): IEP PMID:26951238
- EPHB4 (EPH receptor B4): IEP PMID:26951238
- NOTCH1 (notch receptor 1): IEP PMID:26951238
- HEY2 (hes related family bHLH transcription factor with YRPW motif 2): IEP PMID:26951238
- HES1 (hes family bHLH transcription factor 1): IEP PMID:26951238
- KDR (kinase insert domain receptor): IEP PMID:26951238
- DLL4 (delta like canonical Notch ligand 4): IEP PMID:26951238
- PTEN (phosphatase and tensin homolog): IEP PMID:26951238
- NOTCH4 (notch receptor 4): IEP PMID:26951238
